Gene list: Fabry Disease
Species: Homo sapiens
Database: Enrichr library DisGeNET
Set type: genes associated with a disease
Resource: https://www.disgenet.org

Genes (47):
- NOTCH3 (notch receptor 3)
- PRKAG2 (protein kinase AMP-activated non-catalytic subunit gamma 2)
- BMP2 (bone morphogenetic protein 2)
- CHDH (choline dehydrogenase)
- GAL (galanin and GMAP prepropeptide)
- MANBA (mannosidase beta)
- GAA (alpha glucosidase)
- SI (sucrase-isomaltase)
- VDR (vitamin D receptor)
- TBC1D9 (TBC1 domain family member 9)
- RPL36A-HNRNPH2 (RPL36A-HNRNPH2 readthrough)
- UMOD (uromodulin)
- F5 (coagulation factor V)
- NAGA (alpha-N-acetylgalactosaminidase)
- ARSB (arylsulfatase B)
- SOX2 (SRY-box transcription factor 2)
- SELE (selectin E)
- VCAM1 (vascular cell adhesion molecule 1)
- IGAN1 (IgA nephropathy)
- CTH (cystathionine gamma-lyase)
- GLB1 (galactosidase beta 1)
- MGP (matrix Gla protein)
- IL6 (interleukin 6)
- PPBP (pro-platelet basic protein)
- ABCB1 (ATP binding cassette subfamily B member 1)
- IL1A (interleukin 1 alpha)
- DPP4 (dipeptidyl peptidase 4)
- NAIP (NLR family apoptosis inhibitory protein)
- IDS (iduronate 2-sulfatase)
- AGA (aspartylglucosaminidase)
- PRDX2 (peroxiredoxin 2)
- UGT1A1 (UDP glucuronosyltransferase family 1 member A1)
- VEGFA (vascular endothelial growth factor A)
- NOS3 (nitric oxide synthase 3)
- G6PD (glucose-6-phosphate dehydrogenase)
- ICAM1 (intercellular adhesion molecule 1)
- MEFV (MEFV innate immunity regulator, pyrin)
- NOS2 (nitric oxide synthase 2)
- MPO (myeloperoxidase)
- ELF3 (E74 like ETS transcription factor 3)
- LAMP2 (lysosome associated membrane protein 2)
- APOE (apolipoprotein E)
- MGAM (maltase-glucoamylase)
- GLA (galactosidase alpha)
- CRP (C-reactive protein)
- ERBB2 (erb-b2 receptor tyrosine kinase 2)
- IL10 (interleukin 10)
